# NONMMUG020740

Organism: Mus musculus
Source: miEAA, NPInter mature

microRNAs (20):
mmu-miR-106a-5p, mmu-miR-1224-5p, mmu-miR-144-3p, mmu-miR-17-5p, mmu-miR-291a-3p, mmu-miR-294-3p, mmu-miR-295-3p, mmu-miR-29b-3p, mmu-miR-302b-3p, mmu-miR-302d-3p, mmu-miR-3064-5p, mmu-miR-3085-3p, mmu-miR-30b-5p, mmu-miR-30c-5p, mmu-miR-323-3p, mmu-miR-338-3p, mmu-miR-370-3p, mmu-miR-5127, mmu-miR-532-5p, mmu-miR-6240
